Organism: Homo sapiens
Source: Harmonizome dataset HMDB Metabolites of Enzymes
Set type: metabolite
Association: protein-metabolite associations by manual literature curation
Measurement: association by literature curation

Genes (34):
- APOA1 (apolipoprotein A1)
- APOA4 (apolipoprotein A4)
- APOA5 (apolipoprotein A5)
- APOB (apolipoprotein B)
- APOC3 (apolipoprotein C3)
- APOE (apolipoprotein E)
- CD36 (CD36 molecule (CD36 blood group))
- CEL (carboxyl ester lipase)
- CES1 (carboxylesterase 1)
- CETP (cholesteryl ester transfer protein)
- CPT1A (carnitine palmitoyltransferase 1A)
- CPT1B (carnitine palmitoyltransferase 1B)
- CPT2 (carnitine palmitoyltransferase 2)
- DGAT1 (diacylglycerol O-acyltransferase 1)
- DGAT2 (diacylglycerol O-acyltransferase 2)
- LIPA (lipase A, lysosomal acid type)
- LIPC (lipase C, hepatic type)
- LIPE (lipase E, hormone sensitive type)
- LIPF (lipase F, gastric type)
- LIPG (lipase G, endothelial type)
- LPL (lipoprotein lipase)
- MGLL (monoglyceride lipase)
- MOGAT1 (monoacylglycerol O-acyltransferase 1)
- MOGAT2 (monoacylglycerol O-acyltransferase 2)
- MOGAT3 (monoacylglycerol O-acyltransferase 3)
- MTTP (microsomal triglyceride transfer protein)
- P4HB (prolyl 4-hydroxylase subunit beta)
- PLB1 (phospholipase B1)
- PNLIP (pancreatic lipase)
- PNLIPRP1 (pancreatic lipase related protein 1)
- PNLIPRP2 (pancreatic lipase related protein 2 (gene/pseudogene))
- PNPLA3 (patatin like domain 3, 1-acylglycerol-3-phosphate O-acyltransferase)
- PNPLA4 (patatin like domain 4, phospholipase and triacylglycerol lipase)
- SLC27A1 (solute carrier family 27 member 1)

Gene set: TG(20:4(5Z,8Z,11Z,14Z)/18:1(11Z)/22:6(4Z,7Z,10Z,13Z,16Z,19Z))
Link: http://www.hmdb.ca/metabolites/HMDB54120
